Organism: Homo sapiens
Source: Harmonizome dataset HMDB Metabolites of Enzymes
Set type: metabolite
Association: protein-metabolite associations by manual literature curation
Measurement: association by literature curation

Genes (34):
- APOA1 (apolipoprotein A1)
- APOA4 (apolipoprotein A4)
- APOA5 (apolipoprotein A5)
- APOB (apolipoprotein B)
- APOC3 (apolipoprotein C3)
- APOE (apolipoprotein E)
- CD36 (CD36 molecule (CD36 blood group))
- CEL (carboxyl ester lipase)
- CES1 (carboxylesterase 1)
- CETP (cholesteryl ester transfer protein)
- CPT1A (carnitine palmitoyltransferase 1A)
- CPT1B (carnitine palmitoyltransferase 1B)
- CPT2 (carnitine palmitoyltransferase 2)
- DGAT1 (diacylglycerol O-acyltransferase 1)
- DGAT2 (diacylglycerol O-acyltransferase 2)
- LIPA (lipase A, lysosomal acid type)
- LIPC (lipase C, hepatic type)
- LIPE (lipase E, hormone sensitive type)
- LIPF (lipase F, gastric type)
- LIPG (lipase G, endothelial type)
- LPL (lipoprotein lipase)
- MGLL (monoglyceride lipase)
- MOGAT1 (monoacylglycerol O-acyltransferase 1)
- MOGAT2 (monoacylglycerol O-acyltransferase 2)
- MOGAT3 (monoacylglycerol O-acyltransferase 3)
- MTTP (microsomal triglyceride transfer protein)
- P4HB (prolyl 4-hydroxylase subunit beta)
- PLB1 (phospholipase B1)
- PNLIP (pancreatic lipase)
- PNLIPRP1 (pancreatic lipase related protein 1)
- PNLIPRP2 (pancreatic lipase related protein 2 (gene/pseudogene))
- PNPLA3 (patatin like domain 3, 1-acylglycerol-3-phosphate O-acyltransferase)
- PNPLA4 (patatin like domain 4, phospholipase and triacylglycerol lipase)
- SLC27A1 (solute carrier family 27 member 1)

Gene list: TG(24:1(15Z)/22:4(7Z,10Z,13Z,16Z)/24:1(15Z))
Link: http://www.hmdb.ca/metabolites/HMDB52253
